# increased thoracic vertebrae number

Organism: Mus musculus
Source: Mouse Genome Informatics, Mammalian Phenotype annotations of single-gene genotypes

increased number of the thirteen bony segments of the spine located anterior to the lumbar vertebrae and posterior to the cervical vertebrae

Genes whose perturbation gives this phenotype (10):
- Acvr2b (activin receptor IIB): Acvr2b<tm1Enl>/Acvr2b<tm1Enl> PMID:9242489
- Dscc1 (DNA replication and sister chromatid cohesion 1): Dscc1<tm1a(KOMP)Wtsi>/Dscc1<tm1a(KOMP)Wtsi>
- Fgfr1 (fibroblast growth factor receptor 1): Fgfr1<tm9.1Sor>/Fgfr1<tm9.1Sor> PMID:26341559
- Gdf11 (growth differentiation factor 11): Gdf11<tm1Sjl>/Gdf11<tm1Sjl> PMID:18519639; Gdf11<tm2.2Sjl>/Gdf11<+> PMID:19298661; Gdf11<tm2.2Sjl>/Gdf11<tm2.2Sjl> PMID:19298661
- Hoxa10 (homeobox A10): Hoxa10<tm1Rilm>/Hoxa10<tm1Rilm> PMID:7700356
- Myoz1 (myozenin 1): Myoz1<tm1a(EUCOMM)Hmgu>/Myoz1<tm1a(EUCOMM)Hmgu>
- Npr3 (natriuretic peptide receptor 3): Npr3<stri>/Npr3<stri> PMID:10468599
- Pcsk5 (proprotein convertase subtilisin/kexin type 5): Pcsk5<vcc>/Pcsk5<vcc> PMID:18519639
- Rpl38 (ribosomal protein L38): Rpl38<Ts>/Rpl38<+>
- Zbtb16 (zinc finger and BTB domain containing 16): Zbtb16<tm1Ppp>/Zbtb16<tm1Ppp> PMID:10835630

Identifier: MP:0004651
Synonyms: increased number of thoracic vertebrae
Parent terms: is a increased presacral vertebrae number; is a abnormal thoracic vertebrae morphology
